Reticulocytes
Homo sapiens, PanglaoDB

Organ: Blood
Germ layer: Mesoderm

Canonical markers (8):
- RUVBL1 (RuvB like AAA ATPase 1)
- UBE2O (ubiquitin conjugating enzyme E2 O)
- UCP3 (uncoupling protein 3)
- SLC11A2 (solute carrier family 11 member 2)
- FOLR1 (folate receptor alpha)
- CD36 (CD36 molecule (CD36 blood group))
- TFRC (transferrin receptor)
- ITGA4 (integrin subunit alpha 4)
